Transcription factor: PAX4 (paired box 4)
Species: Homo sapiens
Database: ChEA3 tissue library, breast
Content: genes co-expressed with the factor in samples of this tissue

Co-expressed genes (300):
RP11-19N8.2, HNRNPA1P51, PPP1R14D, DNM1P31, NPHS1, SPCS2P3, ZNHIT1P1, AZU1, KLHL10, SNAP23P1, CH507-154B10.3, GIT2, RNASE9, DIABLO, IQCC, EID2B, SPATA31A1, DNM1P30, MRGPRE, GALNT8, CCDC198, OR10AD1, FAM90A26, RPL10P3, RPS15AP40,
EPHB1, SLC25A45, HES3, SHISA6, OR4K3, FBLL1, SYNDIG1L, AC023908.1, RPSAP57, PRSS3P3, FAM90A11, ZNF861P, GSX2, RBAK-RBAKDN, TUBB8P4, FAM25EP, GDF6, TPO, TGIF2P1, MYH7B, RP3-499B10.3, MTCO1P35, TMEM222, GAREM2, OR7E66P,
TAAR6, RP11-941H19.1, XTBD1P2, THAP12P9, BHLHA9, OR4C1P, KHDC1P1, NXF3, REXO1L12P, HNRNPA1P2, HNRNPA1P20, CTC-479C5.6, AC018717.2, RPS3P7, RP11-97O12.3, RP11-137P24.5, IHH, RP11-419L9.1, RP11-408E5.6, RPL21P135, CFAP144P2, RP11-679I18.4, RP11-173E2.1, RP11-3L10.3, MBD3L4,
CRTC2, RP11-405F3.2, ATP6V0E1P2, MTND4LP24, OR8A2P, OR10C1, OR5AU1, HDGFL1, RP11-693J15.3, OR6C1, LYZL1, MTND1P28, PROP1, A3GALT2, LONRF2P2, OR8A3P, OR6D1P, NFKBID, RP11-293B20.2, PRAMEF8, GPX5, CEACAMP6, RP11-53I6.1, RP11-49K24.5, OR7E104P,
UGT1A2P, OR10R3P, HNRNPA1P35, RP11-531F16.3, RP11-18B16.1, RP4-631H13.5, RP11-710E1.1, MLNR, PITX2, GSTA10P, OR5P3, MAGEB18, OR5M2P, FAM181A, UCN3, SSTR3, PIGBOS1, SLC32A1, OR4C49P, OR2L5, RP1-292L20.2, KLHL32, DUS2, INO80B, MBD3L3,
RP11-107G24.3, KRTAP4-9, AGPAT4, FFAR4, PSMC1P4, PNMA6A, AC004076.7, HHATL, TUBB8P3, AE000658.25, RPSAP35, HLA-H, RP11-25C15.1, RPL5P7, ADRA1A, RBM22P6, OR56A3, CTD-2547L16.3, ZIC3, RP11-812D23.1, XXBAC-B33L19.15, TTC41P, NUTF2P8, RP11-346I3.2, HOXA2,
CRIPTOP5, CH17-184J24.1, ADAM20P3, HNRNPA1P4, RP11-444E17.6, GUSBP4, HNRNPA3P7, RP11-790I12.6, XRCC6P1, OR1N2, OR7E83P, PRKG2, KIF5A, AC007394.3, FLG2, SLC6A13, POLR2J4, U40455.1, TRBV12-3, SCGB2B2, RP11-809N15.3, SMPD4P2, KRTAP6-3, RP11-64K12.1, TUBBP1,
CDK7P1, ST8SIA3, KB-1980E6.2, SIT1, CTRB1, RP3-465N24.5, PSPN, RP11-698E18.1, PRELID3BP11, DCAF12L2, CRNN, MIA-RAB4B, OR6E1P, FTLP1, KRT8P43, ARK2C, RP11-10G12.2, RP11-214O14.1, AQP6, RPL12P10, TGM4, VDR, AGMAT, CENPVL1, RP11-141O19.1,
LL22NC03-24A12.9, SLC7A5P1, RP11-158I3.1, CYP11B1, SYNDIG1, OR7E41P, EI24P1, IGKV1OR9-2, RP11-22C11.1, RP11-520H14.1, OR7E35P, RP11-219H23.1, CTB-88F18.2, CRIP1P2, BNIP3P29, OR4A1P, RP11-851M3.1, NACAP7, RP11-5A11.1, AP000403.3, CRIP1P4, RPL23AP26, CARM1LP, RP1-3E10.2, RP11-746P2.3,
OR52M1, COPS8P2, FAM90A2P, PRR23A, UBE2V2P2, NPM1P17, FFAR1, RP11-453D21.1, HNF1A, RP11-158N24.1, GOLGA6L11P, PRAMEF22, FKBP4P6, RP11-565J7.1, RSL24D1P9, RPSAP75, CTD-2560C21.1, CA6, RSL24D1P8, SNTN, RP11-444K7.8, RANP9, OR7A3P, OR4H12P, ZNF136,
RPL7P28, PABPC1P10, SERPINB11, HNRNPLP1, TLR12P, RPL7P45, RPL7AP56, RPL26P37, ADAM24P, IFNA7, OR8B9P, TAC4, RP11-500M8.6, TIGIT, LRFN2, TRIM62, MTND2P14, DYRK1B, MAP2K4P1, ZNF589, PRAMEF6, TEKT2, GAPDHP26, OR4C6, TNXA,
SRR, LIN9, RP11-646I6.3, CTD-2555K7.1, AC092106.2, RFXAP, TRBV7-9, RSL24D1P11, CEP89, BUD31P1, GARIN4, CLEC9A, MSANTD2P1, SIAH1, CACNG2, GRM6, SCN7A, GGTLC2, ATP2A3, IGKV1OR-2, RP11-525E9.1, GOLGA8B, GOLGA6L16P, NOXRED1, CCL16
